positive regulation of somatic stem cell population maintenance
Homo sapiens, Gene Ontology annotations

Any process that activates or increases the frequency, rate or extent of somatic stem cell population maintenance.

Identifier: GO:1904674
Synonyms: up regulation of somatic stem cell population maintenance; up-regulation of somatic stem cell population maintenance; upregulation of somatic stem cell population maintenance
Parent terms: is a positive regulation of stem cell population maintenance; is a regulation of somatic stem cell population maintenance
Regulates: positively regulates somatic stem cell population maintenance
Aspect: biological process
Evidence codes: IEA electronic annotation

Genes annotated directly (2):
- TP63 (tumor protein p63): involved in, IEA
- LBH (LBH regulator of Wnt signaling pathway): involved in, IEA
